Organism: Homo sapiens
Source: Harmonizome dataset GO Biological Process Annotations 2015
Set type: biological process

Genes (8):
ARHGEF7, BAG4, DDR2, DMTN, PRKCE, TGFB1, THBS1, UTS2

Gene set: positive regulation of fibroblast migration
Any process that increases the rate, frequency or extent of fibroblast cell migration. Fibroblast cell migration is accomplished by extension and retraction of a pseudopodium. (Gene Ontology, GO_0010763)
Link: http://amigo.geneontology.org/amigo/term/GO:0010763
